Gene list: Field CA2, pyramidal layer
Species: Mus musculus (genes given as human orthologs)
Database: Harmonizome dataset Allen Brain Atlas Adult Mouse Brain Tissue Gene Expression Profiles
Set type: tissue
Association: gene-tissue associations by differential expression of gene across tissues
Measurement: gene expression by in situ hybridization

High expression (481):
ZNF182 MRPS24 COMMD1 RGS14 ARPC5 BBOF1 PFN1 PYGO1 NLRP12 CNIH2 CDKN3 BRICD5 SPINK8 ITGA7 CSTF2T ARHGEF25 ACTR3 SLC39A2 FBLIM1 KIFBP RCHY1 VPS29 TGFB2 ZNF277 TOMM34
CCNA1 NCOA1 NMT1 KIF16B GPT2 SSUH2 ARHGAP39 ARL15 SLC36A2 FYB2 PRKCA SPN SH3RF1 CNOT2 GSE1 ARHGEF26 FRMPD4 CADM2 ACAP2 OOEP CRISP1 KSR1 DYRK2 PKP2 LOC100129924
LATS2 FIBCD1 ZDHHC23 KCNJ6 PHF20 POLE4 DOCK4 COTL1 MATN2 PPFIA3 PORCN TLE1 SSTR4 DHX33 EPS15 ACTG2 UBE2G2 CDC25B TBPL2 FBXL13 TIPARP PDIA3 FGF5 GBP3 NAGPA
ANXA11 HUNK AP1S3 CCBE1 STIM2 ARFIP1 MMP14 KLHL27 KIF1C NFKBIL1 KIF15 PPM1E SLC9A2 PIGH BCL9 FAAH SWSAP1 JADE3 SLC4A7 EEF1A1 DDX60 GPR161 EPHA4 C6orf62 GOLGA2
SHISA6 CTTN DLGAP1 CALHM5 FOXG1 SS18 NCOR2 PAF1 HPCA SLC2A6 MINDY3 ATP6V0A2 ZDHHC7 CSNK1A1 TCF4 RNF146 CLIP1 PARP1 SPAM1 S100A1 GK PCDH20 OCSTAMP FAM171A1 CASC3
NSD3 PPDPF RNF167 GABRB3 MRPL41 GNPTAB SPAG6 GSTO1 TM9SF3 CAMTA2 SIPA1L3 CERS1 ZBTB20 NR3C2 OLFML2B RLF ATAD5 WDR26 HMG20A ARF3 GRIN2A SKIDA1 PRRC1 SEMA3E CIB1
PRICKLE2 NAA35 GPM6A CLOCK ARHGAP12 ANKRD29 BRAF RPL7L1 SFMBT1 NAT14 NEUROD6 KIAA1191 TOR2A DNAH9 CECR2 SLC1A1 IGFBP4 USF1 PDE1C MRPL11 THPO FYN PLPPR4 BPIFA2 GCFC2
CACNA1S LRRN2 AGO1 ERN2 THBS4 ZEB2 RALGAPA1 RNFT2 BMS1 ARPC2 TRIM32 PTGER3 IQGAP2 ATP5F1D PGBD5 HABP2 ABO NR4A3 TMEM131L EPHA7 CRIM1 CDH11 ACKR3 ASIC2 UBE2T
NFIB SEPTIN9 RNF182 LPAR5 LCT C1orf50 B3GAT1 CPOX CAPZB GASK1B GPAT3 NDST1 TCN2 ISCA1 TUT7 OSTM1 SLC16A2 MRTFA ZFC3H1 ABI1 RPF2 PABPC1 POLD2 BFSP2 RAB6A
CLSTN2 HS6ST3 PDE11A DNAL1 FAM227A LCLAT1 TRPM3 DDN FBXO34 ANXA9 RNF114 NRP1 OGFRL1 RAPGEF2 PLXNA1 MLLT3 MCU HNRNPAB NUPR2 FBXO11 DSTN ELL3 BCL11A BTBD9 RIC1
CCNG2 PDHA1 CHST2 ADCY9 RPS14 LPL KLK8 DLAT KRAS SLC41A1 EXOC6B SLC35F5 MMP28 DDX3Y RFC4 LARGE1 WDR54 IPMK CHRD CPNE4 PFKL FAM171B MTMR1 CHRNA10 SLC44A5
PRKAG2 PLPP6 SH3BP5 TUBGCP2 LRP12 USP46 NCOR1 ANTXRL LAPTM4A KIF4A LRRC8D ST6GALNAC2 RAPGEF5 MSS51 AMFR CLIC4 TAOK1 RETREG2 GPD1 SLC24A5 CAMK1D EFS MARK3 CPT1C NBEA
HAGH PHYH LZTR1 ORAI2 EHD3 PARP4 TMEM33 UNC93A FABP3 MRPL53 ELFN2 LEO1 RMND5B HOXC9 ABCC9 PIP5K1A TMEM167B FRAT2 RAB8B CHRM3 FBXW11 OCIAD2 ATP13A3 MCUR1 EML3
ROCK1 AHCYL2 FOXRED2 ZPBP NCKAP1 MMP17 COPZ2 RNF122 JPH1 RIMS4 HPN POU4F1 RASL11B DCST1 RNFT1 TAB2 ZNRF4 GALNT18 NUMBL CYSLTR2 ACACB KCTD12 CFAP44 IL1R1 SELENOW
ORC6 CIDEA BAG5 DUSP4 NXPH2 ETF1 SUSD6 LIN7B RBM7 ERRFI1 SLC24A2 SERTM1 ZNF354B IFNGR2 CD47 FGF13 SEMA3B KCTD13 TMEM222 STARD5 MYLK3 TNRC6C STC2 ANKRD12 GNG12
DHRS7B SOWAHA RBM22 KDM5B TPM3 CFAP206 RAB3IP TBC1D1 CRYL1 FBXW4 GRIA1 UBL7 HNRNPL MSX1 SDHC CCDC73 MRPL30 KCNQ2 GPR12 CHST11 AKT3 ASRGL1 GABRA5 TAFA2 FER
LRP1 TCP11X2 CACNG8 ABI2 C11orf68 ATP6V1E1 KRT34 SOSTDC1 GPA33 ST13 PRLR SCHIP1 TMEM255B U2AF2 SLC14A2 ITM2B ASH1L DAB1 ZC3HAV1 SNF8 DSCAML1 ACSL1 SELENOK CYB5R4 CFAP100
PLCB2 EXOC4 NSMF SH3BGRL3 SYCE2 CCL13 MYLIP EIF3G GALNT17 KCNK2 IFITM5 WFS1 GRK6 PIM2 CENPP MSRB2 ZMAT2 MYCBPAP CNKSR2 RNASEK KLHL2 CRMP1 PTP4A2 ZER1 BPNT1
DOCK7 MYO5B MMGT1 PCDHGA3 MOB3A FZD4 DOK2 IPPK FRY IRAG2 HAUS5 ROCK2 DYNLL1 SCYL3 CYCS MAS1 OBP2B RNF19A SENP3 ACTA2 CDC37 OSM CMTM2 COL8A2 ECHDC2
ZMYND11 RAB5C CACNA2D4 ARL5B SLC25A13 SUPT6H

Low expression (546):
S1PR4, ITGB3BP, BHMT2, TNNI3K, BATF3, DPYS, MYH7, CLEC12A, TEX47, SPATA16, ZDHHC19, PLA1A, LGALS4, GJA3, PKP1, PRUNE2, SOX17, REC8, KANK3, CYP39A1, TOR4A, HUS1, ITGA10, SH2B2, TNFRSF8,
NUP210L, CCNO, SPATA20, PKIB, ISL1, GPR87, P2RY2, DAPL1, CRISP2, B3GNT5, UGT1A4, KERA, TREX2, NPFFR2, DMRT3, KCNH2, KLHL25, C1QTNF6, VAV1, TIMM22, GFI1, TNFRSF14, GLRA3, LCP2, GHRL,
CYP1B1, ZSCAN10, PLD1, ADCY7, USP50, PEAR1, CALB2, FNDC11, SPAG11B, CIMIP6, NAT8, DRD3, COX16, TGIF2LX, STK31, NRG2, ITGA1, UNC45B, TMEM120B, A3GALT2, GPSM1, GRK1, LSP1, KDELR2, GPR153,
SPDL1, PRPF4, BRS3, ZNF384, PABPC4L, CNN1, SPP1, GHR, RINL, PROKR2, PRKD3, BBS2, GRIN3B, PDSS2, GPAA1, TSTD1, TRIM55, VN1R4, SAMD4A, APC2, FAM151B, ITIH3, ZNF217, PLB1, HHAT,
CITED1, FABP12, PTH1R, MMRN2, OR2T6, SPATA9, CCDC182, FNDC8, PDGFRL, SCRIB, PEBP4, DNLZ, TMEM145, ENTPD2, RXFP4, ANKEF1, MAP2K3, MBD5, TSPO2, CCR4, FABP1, MAGEB5, GIMAP8, LRRC26, CIDEB,
CAPS2, KREMEN2, GRIA4, MATN3, EVL, GAL, TMCO5A, SCAMP3, TMEM181, PPP1R14B, EBF2, CATSPER2, GPR6, GMNC, MEI1, SEPTIN10, TNNT2, ECE2, CTNNA3, PLCD4, GRB10, SLC44A4, MRM3, NAT1, NMUR1,
HTR7, NR1H3, GRID2, IL17D, IQCF5, SMARCA2, PHOX2B, GLI3, DYNLT5, IL33R, DENND2C, FIGN, ADCYAP1, GP9, OR8H1, LLPH, PPM1J, COL4A3, TNRC6A, RGN, TTC39A, FZD5, RFTN1, RAPSN, G6PD,
S1PR2, EMILIN3, KRT26, LEF1, RIT2, CAMSAP3, CST7, GNRHR, LPIN1, SHROOM1, ARL10, C1orf146, UBD, GABRQ, GEM, DHRS3, EPHX3, AGBL3, OVCH2, TMED1, ZNF516, SELP, SPMIP3, RAB32, DNAJB4,
YIF1A, SKAP1, TEX22, RRAGA, PDE6D, TRIM47, PYGL, EAF1, HOXB6, LHX1, HOXD10, UBE2L6, TCEAL7, CDCP1, KAT2B, IGSF10, FDX1, SLC12A3, MS4A2, SLC6A14, BPI, EBNA1BP2, FBXO3, FGD5, LMLN,
MICAL3, LHFPL3, IRAK3, FLII, ABCA9, SEPTIN14, DNMBP, APOBEC3B, CRYBG3, SHISAL2B, SOFU1, FAM209B, SLC18A3, ABRACL, TFB1M, CCR6, STAT5B, TMEM253, ITGA2, BMX, ABCC12, AQP9, SUN5, HOXD8, NTS,
PTCHD1, GUCA2A, XIAP, ITGB6, INSL6, ESR2, IL2RG, CEP164, SMG7, SCAPER, E2F3, BDKRB1, RHCG, CMC1, FBXW10, TGFB1, CASKIN2, BCHE, SESN3, MYOM2, ARID1A, ALMS1, FZD6, FHIT, ADISSP,
YIPF7, ASF1B, SACK1E, XIRP1, IDO1, UGT2B17, CRABP2, NYX, IL21, PBX3, ALS2CL, GUSB, ACAP1, GBP6, ZBTB34, ANKRD60, CHIC2, TIMP2, IFNLR1, HPCAL1, LIPE, SLC22A25, ZMPSTE24, LRP2BP, PRDX2,
GIPC2, UBL4B, SIGLEC1, GTF2IRD1, NMUR2, SLC4A3, GPR68, BPIFA1, ART5, DDHD1, NUDT15, GMNN, PCSK1N, C19orf67, OTOP3, IRGC, SLC20A1, SLIRP, ASB10, PKHD1, FOXO3, ZNF174, SOX6, TARBP2, CFH,
OAS2, TMEM35A, WIF1, SURF2, VWA5B2, CD300LF, SLITRK6, RGS7, FLYWCH2, SPRYD4, GOLT1B, MAGEB1, MMP1, IQCB1, DNMT3B, ZNF511, EPB41L4B, SLC35F2, RASSF1, TYMS, DCTD, BTC, GLUD1, PRMT1, MCC,
PTF1A, TBC1D4, POLE2, PCTP, MAGEA11, TAP1, TCEAL9, MPZL2, IL1A, N4BP2, PRIM1, MARS1, TTF2, FGG, CAMK2D, HES5, SHH, FGF23, TLR7, RANBP17, MAPK3, TNFSF4, SMIM20, PRIMPOL, NPHP1,
ADGRE1, OSER1, SYCP2, POLD1, TPGS2, IRF1, ZBP1, ADGRG2, ELMO3, UTS2R, CACNG1, KIAA0513, TSSK2, ETFRF1, GPR61, COL1A1, MRPL43, TACR3, KRT7, AMOTL1, FGFR3, NDST2, DEPDC7, LIMS1, HSF2BP,
ADAM7, TMEM121, TMEM273, NCAPG2, MRNIP, LGALS9B, ZDHHC12, CIAO2A, KCNH8, ELMO1, PAQR5, NSG1, HSF4, ANKRD11, DNAJC1, SLC22A14, VEGFB, WNT3, RASSF7, LRRC27, RESP18, SH2D1B, CTF1, ZUP1, DAP,
LY96, FTCD, MCCC1, KLHL36, CORO2A, RASSF4, CPA6, MACROH2A2, CCL4, ARHGEF39, KIF5A, SEC61G, FZD9, RTP1, SOD1, CLDN7, TSPAN4, ZNF383, MB, SMOC1, KLRD1, HOXB2, ITGAX, DET1, PMS1,
DNAAF2, NR2F2, BARD1, ECE1, PLA2G4B, TSHZ1, CETN1, BRCA2, CLDN8, GNAT3, ADGRF3, GPLD1, MMP19, GALR1, ANGPTL2, SCGB3A2, CDC25A, PRMT6, HAGHL, CD302, CCT4, CHD6, ASB15, NHERF2, MMP9,
SLC40A1, ANKRD16, KCNA5, ERICH6, SPMIP5, HAP1, ZFP69, IL36R, GPR156, PRPH, NTNG1, ARRB1, TRIM42, TUT4, FKBP6, TMEM240, DNMT3A, KCNA10, PRPH2, TCAF2, TRAF4, UGT3A1, LCMT2, ZFYVE21, TMEM11,
SHE, KLHL1, MYL9, BFSP1, ACSBG1, STK17B, ACTR5, GPR82, JMY, ADARB1, ATG4A, PLSCR1, MEST, CHML, MAP6, CLTA, CD80, FGF14, LIPI, ITIH5, TMC1, SLC38A9, GABRA6, ALDH1A1, MYC,
CARD11, LOC100505478, C6orf118, SGSM1, SEMA4G, CDK2AP1, SACK1B, GALNT12, TBXA2R, NAPSA, PITPNM3, UNG, APC, SAXO1, SLC2A5, BCL2, EHD2, TCERG1L, PITPNM1, CEP68, WFDC5
